Set: polarized
Species: Homo sapiens
Database: Harmonizome dataset GeneRIF Biological Term Annotations
Set type: biological term
Association: gene-biological term associations from literature-supported statements describing functions of genes
Measurement: association by literature curation

Genes (150):
CXCL12 SLC26A9 ICOS CD46 SLC16A4 BMP4 PRNP CD81 KCNQ3 EPO PTK2 ST14 CAV2 TMOD3 GZMB IKBKG P2RX7 CSNK1D TGFA TLR9 FGF1 SLAMF7 TRPC6 SLC7A1 GJB2
CXCL14 DAB2 PRC1 AREG PLSCR1 MYO6 NUMB AQP2 CCR6 SLC5A6 TNKS PRKCI SHOC2 BST2 RHOC ADAMTS13 L1CAM RAC1 ARHGEF25 CD55 FMNL1 NOX1 ACE2 CCL20 CD200
MYH9 OPTN OCRL TACC1 PLEKHA8 HDAC6 NHERF1 ATP2B2 SLC29A1 MMP7 RAB11FIP2 TRPC3 FCER2 ITGA1 ADA ENAH CD70 APP SLC46A1 CXCL1 CXCL8 SLC16A1 KCNQ1 NKD2 SLC28A1
ITPRID2 WASF2 ATP1A1 RAB11B NHERF2 ATP1B1 PTPRB PARD6B MMP2 ARF6 LDLRAP1 CFTR GJA1 TUBGCP6 MYO5B SNX18 LAG3 SLC9A3 ITGAL LGALS7 ITGB2 DNER SLC28A3 IL10RA SLC23A1
ITGA2 SLC39A5 TRPC1 MUC1 RAB11FIP5 GJB1 RAB11A SLC4A4 WNT5A ITGB1 CD8A IL33R MUC4 VCAM1 ANK1 MMP14 ERBB2 IGSF8 TIAM1 MRAS KIF21A CDH1 ANK3 FCGRT ATP7B
RIGI SRGN IL33 PARD3 PTPN6 FLCN CTSK FRMPD2 TLR3 CLIC1 SHARPIN PIGR TBXAS1 PXN PTK2B NCKAP1L ITGA4 IFNG CNTNAP2 EGFR SLAMF1 TNFRSF6B CXCL11 PTGES EZR
